Transcription factor: ESRRA (estrogen related receptor alpha)
Species: Homo sapiens
Database: ChEA3 tissue library, brain
Content: genes co-expressed with the factor in samples of this tissue

Co-expressed genes (300):
FKBP8, KLC2, TLE5, GRK2, GRINA, PTPA, WBP2, RPS6KA4, GAS2L1, PNPLA6, PIP5K1C, CEP170B, CAMTA2, EEF1A2, SCN1B, PPP2R5B, PPP1R9B, ABHD8, HCN2, MAPRE3, CEND1, KCNC3, TOM1L2, SPOCK2, CTSD,
MAPK8IP3, ASPNAT, RAB11FIP5, IQSEC3, ALDOC, ATP1A1, SCAF1, SEMA7A, PHYHIP, FAIM2, GPR162, GABRD, DNAJB2, SUN2, ABTB1, TNFSF12, MTSS2, CPLX1, HPCAL1, PLEKHM2, FURIN, GOLGA7B, PANX2, IRF2BP1, MINK1,
AGAP3, IGSF8, HR, TUBA4A, AJM1, TMCC2, PYGB, CBX7, ARHGDIA, ARHGEF25, ATP6V0E2, ADORA1, PFKP, STMN3, BSG, SCAMP5, ANAPC2, MEF2D, LYNX1, NAPA, CDH22, CPLX2, RUSC2, MGLL, DAB2IP,
SH3GLB2, MAFK, ATP13A2, DNAJC5, ARHGAP23, ZER1, TOLLIP, ITPK1, PPP1R12C, NCDN, KNDC1, TMEM59L, MAPK8IP2, MAP3K10, RAB3A, FLOT1, NHERF2, JADE2, BTBD2, NBL1, LGI3, TMEM151B, SCRT1, MLF2, AP2M1,
CLUH, TUBB4A, GSK3A, SNCB, SYNGR1, KIFC2, CADM3, SHISA4, DLG4, BRSK1, GALNT9, ENTPD6, CAPNS1, CLEC2L, GIT1, NDRG2, SLC22A17, NR1D1, YPEL3, PRKAR1B, CIC, IQSEC2, MAPK8IP1, THRA, GDI1,
SNPH, DGKZ, ADAM11, CRTC1, NDRG4, NFIX, ATN1, TESK1, PACSIN1, NRXN2, PRKACA, OGDH, SPRYD3, CLSTN1, DPP7, ALDOA, HAPLN4, ST6GALNAC6, CLIP2, TNK2, KCTD2, JPH3, SLC8A2, DMTN, RAB1B,
APBB1, PSAP, RHOB, CLPTM1, TNXB, RP5-1187M17.10, KCNAB2, SEPTIN5, KLHDC3, UNC5A, B4GALNT1, STX1B, EVI5L, FAM131B, CLSTN3, CNTNAP1, SBF1, PDZD4, SIRPA, KCNJ9, TEF, OGDHL, CTSF, NFIC, SLC12A5,
GRIN2C, DIRAS1, MAP1LC3A, RUNDC3A, SPATA20, FBXO2, CAMKK2, ARHGEF2, ATP6V1G2, LY6E, SLC6A17, SCN4B, ACAP3, NCS1, NACC1, INF2, CLIP3, NXPH3, RHBDL1, USF2, ENO2, CAMK2B, BEGAIN, NPTX1, GGT7,
FBXL16, CARMIL2, RP11-295K3.1, FBXO44, ILRUN, GIPC1, DNM1, ZBTB47, ITM2B, MTCH1, TPCN1, DVL1, FBXO41, ARF3, EPDR1, REEP2, PRRT1, ATP1A3, PSD, CTIF, TAOK2, ADAP1, SAMD14, PPFIA3, NEURL1,
PRNP, PKM, RUSF1, ARHGDIG, MAP4, ASPHD1, ATXN7L3, MICAL2, CAPN1, ADAM15, AC255361.1, CSDC2, ZBTB4, UBALD1, LMTK1, PRKCG, ABLIM3, TSPAN9, FXYD1, FOXO4, MAPK3, STXBP1, ZBTB7B, SEMA3G, TICAM1,
ZNF358, ITM2C, CD99L2, EPHX1, SSH3, KIF1A, NDRG1, ZFYVE28, THY1, INTS1, NISCH, CD81, TMEM240, PINK1, SHANK1, RASD1, CLTB, MLLT6, AP2A1, HK1, ABCA2, SPOCK1, GRAMD1B, IQSEC1, SYN1,
GNAO1, APLP1, PKD1, PRRT2, ZC3H7B, SPTBN2, SLC17A7, ACO2, LMTK3, MT-ND4L, LIMK1, AIFM3, KIAA0513, NOMO2, KCNC1, USP20, ATP6AP1, NEURL4, RAP1GAP2, EPB41L1, PPP6R1, ABCA3, BHLHE40, SEZ6L2, SLC25A22
